Organism: Homo sapiens
Source: miEAA, NPInter mature

microRNAs (74):
- hsa-miR-16-2-3p
- hsa-miR-548n
- hsa-miR-3175
- hsa-miR-548t-5p
- hsa-miR-3122
- hsa-miR-149-3p
- hsa-miR-4276
- hsa-miR-195-3p
- hsa-miR-4328
- hsa-miR-223-3p
- hsa-miR-30e-3p
- hsa-miR-409-3p
- hsa-miR-3125
- hsa-miR-433-3p
- hsa-miR-449b-3p
- hsa-miR-532-3p
- hsa-miR-4299
- hsa-miR-374a-3p
- hsa-miR-21-3p
- hsa-miR-3074-3p
- hsa-miR-191-3p
- hsa-miR-6504-3p
- hsa-miR-103a-2-5p
- hsa-miR-126-3p
- hsa-miR-1305
- hsa-miR-510-5p
- hsa-miR-193b-3p
- hsa-miR-1248
- hsa-miR-577
- hsa-miR-101-3p
- hsa-miR-3146
- hsa-miR-105-3p
- hsa-miR-200b-3p
- hsa-miR-30a-3p
- hsa-miR-2115-3p
- hsa-miR-449c-3p
- hsa-miR-1279
- hsa-miR-30c-1-3p
- hsa-miR-889-3p
- hsa-miR-325
- hsa-miR-539-5p
- hsa-miR-515-3p
- hsa-miR-3143
- hsa-miR-3147
- hsa-miR-361-3p
- hsa-miR-383-5p
- hsa-miR-30c-2-3p
- hsa-miR-30d-3p
- hsa-miR-186-3p
- hsa-miR-1238-3p
- hsa-miR-1227-3p
- hsa-miR-219a-2-3p
- hsa-miR-7-2-3p
- hsa-miR-664a-3p
- hsa-miR-519e-3p
- hsa-miR-33a-3p
- hsa-miR-2054
- hsa-miR-429
- hsa-miR-200c-3p
- hsa-miR-497-3p
- hsa-miR-3064-3p
- hsa-miR-335-3p
- hsa-miR-4269
- hsa-miR-4326
- hsa-miR-1253
- hsa-miR-373-3p
- hsa-miR-127-5p
- hsa-miR-607
- hsa-miR-346
- hsa-miR-141-3p
- hsa-miR-409-5p
- hsa-miR-30b-3p
- hsa-miR-3192-5p
- hsa-miR-548l

microRNA set: CCT4
